Gene set: 16705456-Table2
Species: Homo sapiens
Database: Harmonizome dataset GeneSigDB Published Gene Signatures
Study: PMID:16705456
Link: http://genesigdb.org/genesigdb/signaturedetail.jsp?signatureId=16705456-Table2
Set type: PubMedID
Association: gene-PubMedID associations by PubMedID of publication reporting gene signature
Measurement: association by data aggregation

Genes (56):
- AKT1 (AKT serine/threonine kinase 1)
- BAK1 (BCL2 antagonist/killer 1)
- BAX (BCL2 associated X, apoptosis regulator)
- BIRC2 (baculoviral IAP repeat containing 2)
- BIRC3 (baculoviral IAP repeat containing 3)
- BRAF (B-Raf proto-oncogene, serine/threonine kinase)
- CASP10 (caspase 10)
- CASP3 (caspase 3)
- CASP7 (caspase 7)
- CASP9 (caspase 9)
- CCNC (cyclin C)
- CCND1 (cyclin D1)
- CCND2 (cyclin D2)
- CCNE1 (cyclin E1)
- CCNG1 (cyclin G1)
- CD70 (CD70 molecule)
- CDC37 (cell division cycle 37, HSP90 cochaperone)
- CDC6 (cell division cycle 6)
- CDK17 (cyclin dependent kinase 17)
- CDK4 (cyclin dependent kinase 4)
- CDK5 (cyclin dependent kinase 5)
- CDK5R1 (cyclin dependent kinase 5 regulatory subunit 1)
- CDK7 (cyclin dependent kinase 7)
- CDK9 (cyclin dependent kinase 9)
- CDKL1 (cyclin dependent kinase like 1)
- CDKN1C (cyclin dependent kinase inhibitor 1C)
- CDKN2B (cyclin dependent kinase inhibitor 2B)
- CLK1 (CDC like kinase 1)
- CLK3 (CDC like kinase 3)
- DAPK1 (death associated protein kinase 1)
- DAXX (death domain associated protein)
- DDIT3 (DNA damage inducible transcript 3)
- GADD45A (growth arrest and DNA damage inducible alpha)
- GRB10 (growth factor receptor bound protein 10)
- GRB2 (growth factor receptor bound protein 2)
- GSTO1 (glutathione S-transferase omega 1)
- GSTT1 (glutathione S-transferase theta 1)
- KDM5A (lysine demethylase 5A)
- LTB (lymphotoxin beta)
- MAP2K1 (mitogen-activated protein kinase kinase 1)
- MAP2K6 (mitogen-activated protein kinase kinase 6)
- MAP3K14 (mitogen-activated protein kinase kinase kinase 14)
- MAPK12 (mitogen-activated protein kinase 12)
- MGST1 (microsomal glutathione S-transferase 1)
- MNAT1 (MNAT1 component of CDK activating kinase)
- NME1 (NME/NM23 nucleoside diphosphate kinase 1)
- PCNA (proliferating cell nuclear antigen)
- PDCD2 (programmed cell death 2)
- PDE1B (phosphodiesterase 1B)
- PFDN5 (prefoldin subunit 5)
- PRODH (proline dehydrogenase 1)
- RBBP4 (RB binding protein 4, chromatin remodeling factor)
- RBBP6 (RB binding protein 6, ubiquitin ligase)
- TFDP1 (transcription factor Dp-1)
- TNFRSF25 (TNF receptor superfamily member 25)
- TNFSF10 (TNF superfamily member 10)
